chronic inflammation
Mus musculus, Mouse Genome Informatics, Mammalian Phenotype annotations of single-gene genotypes

persistent inflammatory response, often caused by persistent infection or during an autoimmune response

Identifier: MP:0002499
Parent terms: is a abnormal inflammatory response
Child terms with annotated genes: granulomatous inflammation (31); chronic joint inflammation (2); chronic pancreas inflammation (4); chronic liver inflammation (7)

Genes whose perturbation gives this phenotype (33):
- Ccr7 (C-C motif chemokine receptor 7): Ccr7<tm1Dgen>/Ccr7<tm1Dgen>
- Ptpn6 (protein tyrosine phosphatase, non-receptor type 6): Ptpn6<me-v>/Ptpn6<me-v> PMID:7840851
- Hmox1 (heme oxygenase 1): Hmox1<tm1Poss>/Hmox1<tm1Poss> PMID:9380735
- Fen1 (flap structure specific endonuclease 1): Fen1<tm3.1Bhsh>/Fen1<tm3.1Bhsh> PMID:17589521; Fen1<tm3.1Bhsh>/Fen1<+> PMID:17589521
- Trp73 (transformation related protein 73): Trp73<tm1Fmc>/Trp73<tm1Fmc> PMID:10716451
- Pip4k2c (phosphatidylinositol-5-phosphate 4-kinase, type II, gamma): Pip4k2c<tm1b(KOMP)Wtsi>/Pip4k2c<tm1b(KOMP)Wtsi> PMID:27313209
- Ptges (prostaglandin E synthase): Ptges<tm1Aki>/Ptges<tm1Aki> PMID:15140897
- Rabgef1 (RAB guanine nucleotide exchange factor (GEF) 1): Rabgef1<tm1Glli>/Rabgef1<tm1Glli> PMID:15235600
- Gstz1 (glutathione transferase zeta 1 (maleylacetoacetate isomerase)): Gstz1<tm1Pgb>/Gstz1<tm1Pgb> PMID:15277241
- Ppm1d (protein phosphatase 1D magnesium-dependent, delta isoform): Ppm1d<tm1Lad>/Ppm1d<tm1Lad> PMID:11809801
- Krt8 (keratin 8): Krt8<tm1Rgo>/Krt8<tm1Rgo> PMID:14576356
- Tusc2 (tumor suppressor 2, mitochondrial calcium regulator): Tusc2<tm1Avi>/Tusc2<tm1Avi> PMID:28351997
- Plaur (plasminogen activator, urokinase receptor): Plaur<tm1Jld>/Plaur<tm1Jld> PMID:20466854
- Plau (plasminogen activator, urokinase): Plau<tm1.1Bug>/Plau<tm1.1Bug> PMID:20466854; Plau<tm1Mlg>/Plau<tm1Mlg> PMID:20466854
- bhe: bhe/bhe PMID:12955145
- Il1rn (interleukin 1 receptor antagonist): Il1rn<tm1Nick>/Il1rn<tm1Nick> PMID:10637274
- Il10 (interleukin 10): Il10<tm1Cgn>/Il10<tm1Cgn> PMID:8402911
- Sh2d1a (SH2 domain containing 1A): Sh2d1a<tm1Lyin>/Sh2d1a<tm1Lyin> PMID:12966553; Sh2d1a<tm1Lyin>/Y PMID:12966553
- Il17a (interleukin 17A): Il17a<tm1Cdon>/Il17a<tm1Cdon> PMID:18411338
- Tnfaip8l2 (tumor necrosis factor, alpha-induced protein 8-like 2): Tnfaip8l2<tm1Yhcn>/Tnfaip8l2<tm1Yhcn> PMID:18455983
- Notum (notum palmitoleoyl-protein carboxylesterase): Notum<Gt(OST172035)Lex>/Notum<Gt(OST172035)Lex> PMID:30622831
- Uox (urate oxidase): Uox<in>/Uox<in> PMID:11474184
- Jak3 (Janus kinase 3): Jak3<tm1Ljb>/Jak3<tm1Ljb> PMID:10419884
- Plcg2 (phospholipase C, gamma 2): Plcg2<Ali5>/Plcg2<+> PMID:15845450; Plcg2<Ali5>/Plcg2<Ali5> PMID:15845450
- Nfkbia (nuclear factor of kappa light polypeptide gene enhancer in B cells inhibitor, alpha): Nfkbia<tm1.1Pjc>/Nfkbia<tm1.1Pjc> PMID:20696914
- Mmp8 (matrix metallopeptidase 8): Mmp8<tm1Otin>/Mmp8<tm1Otin> PMID:14517555
- Lipa (lipase A, lysosomal acid type): Lipa<tm1Hodu>/Lipa<tm1Hodu> PMID:14644759
- Lat (linker for activation of T cells): Lat<tm1.1Mal>/Lat<tm1.1Mal> PMID:12065839
- Ikzf4 (IKAROS family zinc finger 4): Ikzf4<tm1.1Etms>/Ikzf4<tm1.1Etms> PMID:31296356
- Pstpip2 (proline-serine-threonine phosphatase-interacting protein 2): Pstpip2<cmo>/Pstpip2<cmo> PMID:1686018
- Il17f (interleukin 17F): Il17f<tm1Cdon>/Il17f<tm1Cdon> PMID:18411338
- Smg1 (SMG1 nonsense mediated mRNA decay associated PI3K related kinase): Smg1<Gt(AG0297)Wtsi>/Smg1<+> PMID:23277562
- Nlrp3 (NLR family, pyrin domain containing 3): Nlrp3<tm1Wstr>/Nlrp3<+> PMID:19501001

Further genes annotated to more specific terms (41):
Adam7, Agpat2, Aire, Bmp5, Bmp8a, Ccr1, Cebpb, Clec4d, Ctsl, Cybb, Esr1, Fdxr, Hnf1b, Hr, Ifih1, Il13, Il1rl1, Il21r, Il23a, Il31ra, Il4, Il4ra, Il5, Il9, Inha,
Mfge8, Ncf1, Ncoa5, Oma1, Plat, Prss3b, Rc3h1, Rgs16, Scd1, Slc19a3, Spp1, Tnfrsf1a, Tpx2, Zap70, Zc3h12a, Zfp14
